regulation of protein transport (GO:0051223)
Caenorhabditis elegans, WormEnrichr library GO Biological Process GeneRIF

Set type: genes linked to the term through PubMed papers that mention both

Genes (60):
- rab-11.1 (Ras-related protein rab-11.1)
- sec-22 (Vesicle-trafficking protein SEC22b)
- dlk-1 (Mitogen-activated protein kinase kinase kinase dlk-1)
- unc-116 (Kinesin heavy chain)
- sma-10 (Leucine-rich repeats and immunoglobulin-like domains protein sma-10)
- dyn-1 (Dynamin)
- unc-18 (Acetylcholine regulator unc-18)
- apa-2 (AP-2 complex subunit alpha)
- cep-1 (Transcription factor cep-1)
- lrk-1 (Leucine-rich repeat serine/threonine-protein kinase 1)
- cnnm-3 (Metal transporter cnnm-3)
- slo-1 (BK channel;Calcium-activated potassium channel slo-1)
- ptrn-1 (Patronin (microtubule-binding protein) homolog)
- dma-1 (LRRCT domain-containing protein)
- max-1 (PH domain-containing protein)
- dat-1 (Sodium-dependent dopamine transporter)
- sek-3 (mitogen-activated protein kinase kinase)
- eff-1 (Protein kinase domain-containing protein)
- unc-23 (BAG domain-containing protein)
- dapk-1 (Death-associated protein kinase dapk-1;non-specific serine/threonine protein kinase)
- tbc-2 (PH domain-containing protein)
- rab-28 (Ras-related protein Rab-28)
- egl-19 (Voltage-dependent L-type calcium channel subunit alpha)
- slo-2 (RCK N-terminal domain-containing protein)
- ncap-1 (NECAP PHear domain-containing protein)
- trx-1 (Thioredoxin-1)
- rei-1 (Guanine nucleotide exchange factor rei-1)
- pmk-3 (Mitogen-activated protein kinase pmk-3;mitogen-activated protein kinase)
- par-2 (RING-type domain-containing protein)
- nhx-2 (Na(+)/H(+) exchanger protein 2)
- mig-5 (Segment polarity protein dishevelled homolog mig-5)
- casy-1 (Calsyntenin C-terminal domain-containing protein;Secreted calsyntenin-1)
- rab-5 (small monomeric GTPase)
- ceh-23 (Homeobox protein ceh-23)
- clh-1 (CBS domain-containing protein)
- amph-1 (Amphiphysin)
- dsh-2 (DiSHevelled related)
- cnnm-1 (Metal transporter cnnm-1)
- sorf-1 (Suppressor of organelle fusion 1)
- aak-2 (5'-AMP-activated protein kinase catalytic subunit alpha-2)
- rab-10 (Ras-related protein Rab-10)
- erg-28 (putative ergosterol biosynthetic protein 28 homolog)
- tom-1 (Lethal giant larvae homologue 2 domain-containing protein;V-SNARE coiled-coil homology domain-containing protein)
- trt-1 (Telomerase reverse transcriptase)
- pbo-1 (EF-hand domain-containing protein)
- fpn-1.1 (Solute carrier family 40 member)
- sar-1 (Small COPII coat GTPase SAR1)
- phb-1 (Mitochondrial prohibitin complex protein 1)
- pkc-2 (Protein kinase C;Protein kinase C-like 2)
- exc-9 (Cysteine-rich protein 1)
- sid-5 (Systemic RNA interference defective protein 5)
- hlh-30 (Helix-loop-helix protein 30)
- atf-7 (Transcription factor atf-7)
- unc-13 (Phorbol ester/diacylglycerol-binding protein unc-13;Protein kinase C)
- unc-2 (Voltage-dependent calcium channel type A subunit alpha-1)
- hsp-1 (Heat shock protein hsp-1)
- sorf-2 (Suppressor of organelle fusion 2)
- par-1 (Serine/threonine-protein kinase par-1)
- sma-6 (Serine/threonine-protein kinase receptor sma-6)
- madd-3 (Protein kinase domain-containing protein;putative dual specificity protein kinase madd-3)
